transport vesicle membrane
Caenorhabditis elegans, Gene Ontology annotations

The lipid bilayer surrounding a transport vesicle.

Identifier: GO:0030658
Synonyms: constitutive secretory pathway transport vesicle membrane
Parent terms: is a cytoplasmic vesicle membrane; is a bounding membrane of organelle; part of transport vesicle
Child terms with annotated genes: ER to Golgi transport vesicle membrane (17); trans-Golgi network transport vesicle membrane (9); exocytic vesicle membrane (22)
Aspect: cellular component
Evidence codes: IEA electronic annotation

Genes annotated directly (3):
- odr-4 (Odorant response abnormal protein 4): located in, IEA
- slc-17.1 (Sialin): located in, IEA
- slc-30A5 (Proton-coupled zinc antiporter SLC30A5): located in, IEA

Further genes annotated to more specific terms (44):
snn-1, sec-16A.2, sel-9, clic-1, scp-1, memb-1, snt-1, sam-4, mctp-1, sec-16A.1, apm-1, unc-47, sph-1, unc-101, apg-1, vglu-2, R07E5.19, sec-31, snt-2, npp-20, vglu-3, chc-1, sec-24.1, sec-24.2, apb-1,
aps-1, sec-22, snt-5, unc-17, unc-13, dop-3, memb-2, flwr-1, cat-1, cla-1, DH11.5, Y45G5AM.9, snb-1, uso-1, eat-4, sar-1, vti-1, snt-3, sec-23
